regulation of cell-substrate junction organization
Canis lupus familiaris, Gene Ontology annotations

Any process that modulates the frequency, rate or extent of cell-substrate junction organization.

Identifier: GO:0150116
Parent terms: is a regulation of cellular component organization
Regulates: regulates cell-substrate junction organization
Child terms with annotated genes: regulation of cell-substrate junction assembly (30); regulation of focal adhesion disassembly (2); positive regulation of cell-substrate junction organization (9); negative regulation of cell-substrate junction organization (11)
Aspect: biological process
Evidence codes: IEA electronic annotation

Genes annotated directly (1):
- LAMTOR2 (late endosomal/lysosomal adaptor, MAPK and MTOR activator 2): involved in, IEA

Further genes annotated to more specific terms (30):
ABL1, CAMSAP3, CAPN2, COL16A1, CORO1C, CUL5, DAPK3, DLC1, DMTN, DUSP3, FAM107A, FERMT2, GPM6B, GREM1, ITGB1BP1, LDB1, LIMCH1, MACF1, MYOC, OSBPL3, PHLDB2, PTEN, PTPRJ, RCC2, RHOD,
RNF7, THY1, TSC1, VCL, VEGFA
